Phenotype: enlarged lymphatic vessel
Species: Mus musculus
Database: Mouse Genome Informatics, Mammalian Phenotype annotations of single-gene genotypes
Description: increased size of the lymphatic vessels which form a network that carries lymph around the body
Identifier: MP:0010200
Synonyms: enlarged lymphatic vessels; increased lymphatic vessel size
Parent terms: is a abnormal lymphatic vessel morphology
Child terms with annotated genes: lymphangiectasis (11); lymphatic vessel hyperplasia (6)

Genes whose perturbation gives this phenotype (8):
- B9d2 (B9 protein domain 2): B9d2<tm1a(EUCOMM)Wtsi>/B9d2<tm1a(EUCOMM)Wtsi>
- Casz1 (castor zinc finger 1): Casz1<Gt(CJ0565)Wtsi>/Casz1<Gt(CJ0565)Wtsi> PMID:25190801
- Kdr (kinase insert domain protein receptor): Kdr<tm1Ykub>/Kdr<tm1Ykub> PMID:25417109
- Ltap1 (lipid transport auxiliary protein 1): 4933434E20Rik<tm1a(EUCOMM)Wtsi>/4933434E20Rik<tm1a(EUCOMM)Wtsi>
- Pth1r (parathyroid hormone 1 receptor): Pth1r<tm1a(EUCOMM)Hmgu>/Pth1r<tm1a(EUCOMM)Hmgu>
- Setd5 (SET domain containing 5): Setd5<tm1a(EUCOMM)Wtsi>/Setd5<+>
- Syk (spleen tyrosine kinase): Syk<tm1Paw>/Syk<tm1Paw> PMID:20230750
- Tmem204 (transmembrane protein 204): Tmem204<tm1.1Ali>/Tmem204<tm1.1Ali> PMID:20439428

Further genes annotated to more specific terms (14):
Pdpn, Lpar4, Ube3b, Nrp2, Lyve1, Foxc2, Antxr2, Tbx1, Ptpn14, Elk3, Ptger4, Heg1, Gdf2, Tie1
